Gene set: Leishmaniasis
Species: Homo sapiens
Database: Enrichr library DisGeNET
Set type: genes associated with a disease
Resource: https://www.disgenet.org

Genes (67):
- PTPN6 (protein tyrosine phosphatase non-receptor type 6)
- IL18 (interleukin 18)
- CXCL10 (C-X-C motif chemokine ligand 10)
- NR0B2 (nuclear receptor subfamily 0 group B member 2)
- REG1A (regenerating family member 1 alpha)
- FCN2 (ficolin 2)
- CAPN1 (calpain 1)
- IL17A (interleukin 17A)
- GTF3C1 (general transcription factor IIIC subunit 1)
- DPP4 (dipeptidyl peptidase 4)
- RPA1 (replication protein A1)
- F2R (coagulation factor II thrombin receptor)
- HLA-C (major histocompatibility complex, class I, C)
- ATP2A3 (ATPase sarcoplasmic/endoplasmic reticulum Ca2+ transporting 3)
- CCL8 (C-C motif chemokine ligand 8)
- IL1A (interleukin 1 alpha)
- NOS2 (nitric oxide synthase 2)
- CCR5 (C-C motif chemokine receptor 5)
- VDR (vitamin D receptor)
- AQP1 (aquaporin 1 (Colton blood group))
- TGFB1 (transforming growth factor beta 1)
- PTPN1 (protein tyrosine phosphatase non-receptor type 1)
- CD44 (CD44 molecule (IN blood group))
- CD40LG (CD40 ligand)
- DLL1 (delta like canonical Notch ligand 1)
- MCL1 (MCL1 apoptosis regulator, BCL2 family member)
- ATP2B4 (ATPase plasma membrane Ca2+ transporting 4)
- CTSB (cathepsin B)
- SLC11A1 (solute carrier family 11 member 1)
- POLR1A (RNA polymerase I subunit A)
- SLC52A2 (solute carrier family 52 member 2)
- IGF1 (insulin like growth factor 1)
- NR1I2 (nuclear receptor subfamily 1 group I member 2)
- PWAR1 (Prader Willi/Angelman region RNA 1)
- TOLLIP (toll interacting protein)
- ARG1 (arginase 1)
- PABPC1 (poly(A) binding protein cytoplasmic 1)
- IL6 (interleukin 6)
- IL10 (interleukin 10)
- IFNB1 (interferon beta 1)
- MPL (MPL proto-oncogene, thrombopoietin receptor)
- PTPN2 (protein tyrosine phosphatase non-receptor type 2)
- TLR4 (toll like receptor 4)
- TNFRSF18 (TNF receptor superfamily member 18)
- AIM2 (absent in melanoma 2)
- IL1B (interleukin 1 beta)
- CRP (C-reactive protein)
- IL12RB1 (interleukin 12 receptor subunit beta 1)
- AKT1 (AKT serine/threonine kinase 1)
- IL32 (interleukin 32)
- SLC25A3 (solute carrier family 25 member 3)
- MAPK3 (mitogen-activated protein kinase 3)
- CD40 (CD40 molecule)
- IL4 (interleukin 4)
- MAPK4 (mitogen-activated protein kinase 4)
- HNP1 (Hypertensive nephropathy)
- FLI1 (Fli-1 proto-oncogene, ETS transcription factor)
- IFNG (interferon gamma)
- HSPA4 (heat shock protein family A (Hsp70) member 4)
- PRDX2 (peroxiredoxin 2)
- IFN1@ (interferon, type 1, cluster)
- FH (fumarate hydratase)
- ADA (adenosine deaminase)
- CLEC4D (C-type lectin domain family 4 member D)
- DPAGT1 (dolichyl-phosphate N-acetylglucosaminephosphotransferase 1)
- TNF (tumor necrosis factor)
- FOXP3 (forkhead box P3)
